Curated Gene Ontology annotations of one organism
Evidence codes: EXP inferred from experiment; IDA direct assay; IMP mutant phenotype; IPI physical interaction; ISS sequence or structural similarity

cytoplasm (cellular component, GO:0005737)
- hdrA (Ferredoxin:CoB-CoM heterodisulfide reductase subunit A): located in, ISS
- glnK1 (Nitrogen regulatory protein GlnK1): located in, ISS
- glnA1 (Glutamine synthetase): located in, ISS
- hdrC (Ferredoxin:CoB-CoM heterodisulfide reductase subunit C): located in, ISS
- hdrB (Ferredoxin:CoB-CoM heterodisulfide reductase subunit B): located in, ISS
- fpoF (F(420)H(2) dehydrogenase subunit F): located in, EXP PMID:21306561

plasma membrane (cellular component, GO:0005886)
- atpC (A-type ATP synthase subunit C): located in, EXP PMID:8702544
- atpE (A-type ATP synthase subunit E): located in, EXP PMID:8702544
- atpF (A-type ATP synthase subunit F): located in, EXP PMID:8702544
- atpD (A-type ATP synthase subunit D): located in, EXP PMID:8702544
- hdrD (Dihydromethanophenazine:CoB--CoM heterodisulfide reductase subunit D): located in, EXP PMID:9555882
- hdrE (Dihydromethanophenazine:CoB--CoM heterodisulfide reductase subunit E): located in, EXP PMID:9555882
- atpA (A-type ATP synthase subunit A): located in, EXP PMID:8702544
- atpG (A-type ATP synthase subunit G): located in, EXP PMID:8702544
- atpB (A-type ATP synthase subunit B): located in, EXP PMID:8702544

proteasome core complex, alpha-subunit complex (cellular component, GO:0019773)
- psmA (Proteasome subunit alpha): part of, ISS

4 iron, 4 sulfur cluster binding (molecular function, GO:0051539)
- dmrX (Dihydromethanopterin reductase (acceptor)): enables, IDA PMID:23995635

5-hydroxymethyl-dUMP N-hydrolase activity (molecular function, GO:0070694)
- MM_1699 (Putative 2'-deoxynucleoside 5'-phosphate N-hydrolase 1): enables, ISS

CoB--CoM heterodisulfide reductase activity (molecular function, GO:0051912)
- hdrD: enables, EXP PMID:9555882
- hdrE: enables, EXP PMID:9555882

L-malate dehydrogenase (NAD+) activity (molecular function, GO:0030060)
- mdh (Malate dehydrogenase): enables, ISS

Methanosarcina-phenazine hydrogenase activity (molecular function, GO:0051911)
- fpoA (F(420)H(2) dehydrogenase subunit A): enables, IDA PMID:10751389

S-adenosylhomocysteine deaminase activity (molecular function, GO:0050270)
- dadD (5'-deoxyadenosine deaminase): enables, IDA PMID:23968233

aminoacyl-tRNA deacylase activity (molecular function, GO:0002161)
- thrS (Threonine--tRNA ligase): enables, IDA PMID:15079065
- alaXM (Alanyl-tRNA editing protein AlaX-M): enables, IMP PMID:18723508

dihydromethanopterin reductase activity (molecular function, GO:0044684)
- dmrX: enables, EXP PMID:23995635

farnesyl diphosphatase activity (molecular function, GO:0120557)
- MM_2582 (Prenyl-diphosphate phosphatase): enables, EXP PMID:34864834

glutamine synthetase activity (molecular function, GO:0004356)
- glnA1: enables, EXP PMID:15752204

homoaconitate hydratase activity (molecular function, GO:0004409)
- hacB (Methanogen homoaconitase small subunit): enables, ISS
- hacA (Probable methanogen homoaconitase large subunit): enables, ISS

homocitrate synthase activity (molecular function, GO:0004410)
- aksA (Homocitrate synthase AksA): enables, ISS

identical protein binding (molecular function, GO:0042802)
- fttA (Transcription termination factor FttA): enables, IDA PMID:20851187

oxidoreductase activity, acting on the CH-NH group of donors (molecular function, GO:0016645)
- dmrX: enables, IDA PMID:23995635

prenyltransferase activity (molecular function, GO:0004659)
- MM_0789 (Geranylfarnesyl diphosphate synthase): enables, IDA PMID:20097171

protein binding (molecular function, GO:0005515)
- nrpRI (Global nitrogen regulator NrpRI): enables, IPI with UniProtKB:Q8PVJ4 PMID:20875081
- nrpRII (Global nitrogen regulator NrpRII): enables, IPI with UniProtKB:Q8PXY1 PMID:20875081
- top6A (Type 2 DNA topoisomerase 6 subunit A): enables, IPI with UniProtKB:Q8PUB8 PMID:17603498
- top6B (Type 2 DNA topoisomerase 6 subunit B): enables, IPI with UniProtKB:Q8PUB7 PMID:17603498

ribonuclease P activity (molecular function, GO:0004526)
- MM_2077 (RNA-free ribonuclease P): enables, EXP PMID:31283101

threonine-tRNA ligase activity (molecular function, GO:0004829)
- thrS: enables, IDA PMID:15079065

zinc ion binding (molecular function, GO:0008270)
- fttA: enables, IDA PMID:20851187

5,6,7,8-tetrahydromethanopterin biosynthetic process (biological process, GO:1901285)
- dmrX: involved in, IDA PMID:23995635

deoxyribonucleoside monophosphate catabolic process (biological process, GO:0009159)
- MM_1699: involved in, ISS

dimethylallyl diphosphate metabolic process (biological process, GO:0050993)
- MM_2582: involved in, IDA PMID:34864834

farnesyl diphosphate catabolic process (biological process, GO:0045339)
- MM_2582: involved in, IDA PMID:34864834

geranyl diphosphate metabolic process (biological process, GO:0033383)
- MM_2582: involved in, IDA PMID:34864834

isopentenyl diphosphate metabolic process (biological process, GO:0046490)
- MM_2582: involved in, IDA PMID:34864834

threonyl-tRNA aminoacylation (biological process, GO:0006435)
- thrS: involved in, IDA PMID:15079065

Organism: Methanosarcina mazei Go1
